autosomal recessive progressive external ophthalmoplegia with mitochondrial DNA deletions 3
Homo sapiens, Alliance of Genome Resources disease annotations

A chronic progressive external ophthalmoplegia that has material basis in homozygous or compound heterozygous mutation in TK2 on chromosome 16q21.

Identifier: DOID:0111523
Synonyms: PEOB3; progressive external ophthalmoplegia, autosomal recessive 3
Parent terms: is a Progressive External Ophthalmoplegia with Mitochondrial DNA Deletions, Autosomal Recessive
Evidence codes: IAGP association of genotype and phenotype

Associated genes (1):
- TK2 (thymidine kinase 2): implicated, IAGP
